Organism: Rattus norvegicus
Source: Rat Genome Database disease ontology annotations
Evidence codes: ISO sequence orthology

Genes annotated directly (1):
- Axin1 (axin 1): ISO from CTD; ISO from OMIM

Disease: Caudal Duplication Anomaly
Identifier: DOID:9002004
Parent terms: is a Congenital Abnormalities
